# fatty acid synthase complex

Organism: Mus musculus
Source: Gene Ontology annotations
Aspect: cellular component
Evidence codes: IPI physical interaction; ISO sequence orthology

A multienzyme complex that catalyses the synthesis of fatty acids from acetyl CoA.

Genes annotated directly (1):
- Fasn (fatty acid synthase): part of, IPI PMID:29328619; ISO

Identifier: GO:0005835
Synonyms: cytosolic FAS complex; cytosolic fatty acid synthase complex; cytosolic type I FAS complex; cytosolic type I fatty acid synthase complex; FAS complex; fatty acid synthetase complex
Parent terms: is a intracellular protein-containing complex; is a catalytic complex
